H3K36me3 osteoblast hg19
Homo sapiens, Enrichr library ENCODE Histone Modifications 2015

Set type: genes marked by a histone modification in a cell type, from ChIP-seq
Resource: http://genome.ucsc.edu/ENCODE/downloads.html

Genes (2000):
AAR2, ABCA7, ABCB10, ABHD11, ABHD16B, ABHD17B, ABHD17C, ABHD18, ACAA1, ACACA, ACAD10, ACAD11, ACAD8, ACAD9, ACADM, ACADS, ACADSB, ACAP1, ACAP3, ACAT1, ACAT2, ACBD3, ACBD5, ACBD6, ACD,
ACLY, ACO1, ACO2, ACOT13, ACOT2, ACP1, ACP2, ACRBP, ADAMTS1, ADAMTS2, ADAMTS5, ADAMTS6, ADCK2, ADCY10, ADCY7, ADH5, ADHFE1, ADI1, ADIG, ADM, ADNP, ADSL, ADSS2, AEBP1, AEBP2,
AFG3L2, AIFM1, AIFM2, AIFM3, AKIRIN1, AKR1A1, AKR7A2P1, ALDH4A1, ALG1, ALG12, ALG13, AMDHD2, AMH, AMMECR1L, AMOTL1, AMOTL2, AMT, AMY2B, ANAPC2, ANAPC4, ANAPC5, ANAPC7, ANGPTL4, ANGPTL8, ANKRD23,
ANKRD36BP1, ANKRD40, ANKRD54, ANP32A, ANP32B, ANTXR1, ANTXR2, AP2A1, AP2A2, AP2B1, AP2M1, AP2S1, AP3D1, AP5B1, AP5Z1, APBA3, APLF, APMAP, APOBEC3D, ARFRP1, ARHGAP17, ARHGDIA, ARHGDIG, ARHGEF17, ARHGEF2,
ARHGEF25, ARHGEF40, ARL10, ARL2, ARL2-SNX15, ARL4D, ARL6IP1, ARMC5, ARMCX1, ARMCX2, ARMCX3, ARMCX4, ARMCX5, ARMCX6, ARPC1A, ARSJ, ASIC3, ASMTL-AS1, ASPSCR1, ATF2, ATF4, ATF5, ATF6, ATF7, ATF7IP,
ATG3, ATG5, ATG7, ATG9A, ATG9B, ATIC, ATL1, ATL3, ATN1, ATP13A1, ATP5F1A, ATP5F1C, ATP5IF1, ATP5ME, ATP5MF-PTCD1, ATP5MGL, ATP6AP1, ATP6V0E1, ATP6V1G1, ATXN1, ATXN3, ATXN7, AUP1, AURKA, AURKAIP1,
AVL9, AVPI1, B4GALT2, BABAM1, BACC1, BAD, BARX1, BAX, BAZ1A, BAZ1B, BAZ2A, BBIP1, BCKDK, BCL10, BCL9L, BDNF-AS, BEX3, BFAR, BICD1, BICDL3P, BLID, BNIP3L, BNIPL, BORCS7, BRD4,
BRD9, BRICD5, BRWD1, BRWD3, BSCL2, BTBD1, BTBD6, BTBD7, BTBD9, BTN2A1, BTN2A2, BTN2A3P, BYSL, C10orf88, C10orf95, C11ORF48, C11orf68, C11orf71, C12orf57, C15orf62, C16orf86, C19orf25, C19orf33, C1RL-AS1, C21orf91-OT1,
C7orf25, C9orf78, CA5BP1, CAMK2D, CAMK2G, CAPN10, CAPN15, CAPZA1, CAPZA2, CASP6, CATSPERQ, CATSPERT, CAVIN3, CAVIN4, CBR1, CBX3, CBX5, CCAR1, CCDC106, CCDC137, CCDC142, CCDC51, CCDC61, CCDC71L, CCIN,
CCL19, CCL2, CCL27, CCM2, CCN5, CCT6A, CD27, CDC42BPB, CDK10, CDKL4, CDKN2A-AS1, CDR1, CENPB, CENPS-CORT, CENPT, CEP104, CEP15, CEP57L1, CERK, CERS5, CES2, CFL1, CFL2, CFLAR-AS1, CHERP,
CHKB, CHKB-CPT1B, CHMP2A, CHMP4A, CIAO2B, CIART, CIDEB, CITED2, CKMT2, CLASRP, CLDN15, CLOCK, CLPTM1L, CLSTN3, CMC2, CMC4, CNBP, CNKSR3, CNOT12, CNOT2, CNOT6, CNRIP1, CNTRL, COA5, COL10A1,
COPB1, COPB2, COPG2, COPS3, COPS7A, COPS7B, COPZ1, COPZ2, COQ4, COX10, COX20, COX7C, COXFA4L2, CPEB2, CPEB3, CPEB4, CPSF3, CPT1B, CPTP, CRCP, CRELD2, CROCCP2, CRYGS, CRYZ, CRYZL1,
CSGALNACT2, CSKMT, CSNK1A1, CSNK1G1, CSTF1, CSTF2T, CTBP1-DT, CTDNEP1, CTDP1, CTNNAL1, CTNNBL1, CTNS, CTRL, CTSA, CTTNBP2NL, CUEDC1, CUEDC2, CUL4A, CUZD1, CYBA, CYBRD1, CYCSP52, CYP1B1-AS1, DANCR, DARS1,
DBNL, DCLK2, DCTN4, DCTPP1, DDAH1, DDAH2, DDIT4, DDX54, DDX56, DECR2, DENND4B, DENND6A, DEPP1, DERA, DFFB, DHCR7, DHFR, DHPS, DHRS4-AS1, DHX8, DHX9, DLEU2L, DLX2, DMAC2, DNAAF2,
DNAJB9, DNAJC21, DNAJC4, DNALI1, DNASE1L1, DND1, DNHD1, DNMBP-AS1, DOP1B, DPAGT1, DPH2, DPH3P1, DPH5, DPM3, DPP7, DPY30, DRAP1, DTX3, DUS2, DUS3L, DUSP2, DVL2, DXO, EAF1, EARS2,
EBF3, ECM1, EDF1, EEF1A1, EEF1B2, EEF1E1, EHBP1L1, EID1, EIF4EBP3, EIF6, ELAC1, ELAC2, ELF2, ELFN1, ELMO3, ELP5, EMC6, EME1, EML1, EML3, EML4, EMP1, EMP3, ENAH, ENC1,
ENDOG, ENDOV, ENKD1, ENTPD3-AS1, ENTPD6, ENTREP3, EPM2AIP1, EPN1, ERAL1, ERCC1, ERCC2, ERGIC3, ERH, ERRFI1, ERVFRD-1, EVA1C, EXO5, EXOSC1, EXOSC6, FADD, FAF2, FAM110B, FAM120B, FAM131A, FAM133B,
FAM13A-AS1, FAM174C, FAM32A, FAM89B, FAN1, FANCD2, FBLL1, FBLN1, FBRS, FBXL14, FBXO10, FBXO31, FBXO45, FBXO48, FBXW7, FCHSD1, FCHSD2, FDX2, FGFRL1, FIS1, FKBP1AP1, FKBP2, FLACC1, FLJ12825, FLJ21408,
FLJ41484, FLJ44635, FN1, FN3K, FNDC4, FNTB, FOS, FOSL1, FOXC1, FOXL1, FOXO3B, FPGT, FPGT-TNNI3K, FRS3, FRY, FRYL, FSD2, FST, FTH1P3, FTL, FTO, FTX, FUS, FXN, FYN,
FZD2, GABARAP, GABPB1-IT1, GABPB2, GADD45B, GAK, GALNS, GALNT4, GALR2, GAN, GANAB, GAS8-AS1, GATC, GBA1, GCNA, GDPD3, GEM, GET3, GET4, GFER, GFM1, GFM2, GFPT1, GFPT2, GFUS,
GGNBP2, GHRL, GHRLOS, GJC2, GK5, GLA, GLIS1, GLO1, GLUD1, GLYR1, GMEB2, GNAS, GNB1L, GNG10, GNG3, GORASP1, GP1BA, GPAA1, GPALPP1, GPR137, GPR180, GPR82, GPX7, GRAMD1A, GRAMD1B,
GSDMB, GTF2E1, GTF2F1, GTF2H1, GTF3C6, GUSBP4, GUSBP5, H3C6, H4C9, HAL, HAUS1, HCFC1R1, HDAC10, HDAC2, HDAC3, HDAC6, HDAC7, HDAC8, HDHD3, HEXIM1, HEXIM2, HGD, HGF, HGS, HHIPL1,
HIF1A-AS2, HIGD1A, HIGD1B, HIGD2A, HIGD2B, HINT3, HK3, HLA-E, HLX, HMCES, HMG20A, HMGN2P46, HMGN4, HMOX2, HNRNPA1, HNRNPA1P10, HNRNPA2B1, HNRNPUL2-BSCL2, HOXA10, HOXA10-HOXA9, HOXA3, HOXA4, HOXA5, HOXA7, HOXA9,
HP1BP3, HPS5, HS6ST3, HSBP1, HSD11B2, HSD3B7, HSF2BP, HSH2D, HSPA12A, HSPA4, ICMT, ID1, ID2, ID3, IDH3G, IER3IP1, IER5L, IFFO1, IFFO2, IFI30, IFI35, IFI44, IFITM10, IFITM2, IFRD2,
IFT56, IKBKG, IL10RB, IL11RA, IL13RA2, IL20RB, IL4I1, IL6ST, ILK, IMPDH2, INE1, INKA1, INO80B, INO80B-WBP1, INPP5B, INTS11, IPO4, IRF2BP1, IRX3, IRX5, ISG20, IST1, ISYNA1, ITGA3, ITGB1BP1,
ITGB1BP2, ITPRIPL2, JDP2, JMJD8, JTB, KATNB1, KBTBD6, KBTBD7, KCNE1, KCNJ14, KDM2A, KDM3B, KDM6B, KIAA0930, KIAA1671, KIAA1755, KIF27, KIF9-AS1, KLHL42, KPTN, KRABD2, KRT10, KRT10-AS1, KRT8, KRTAP1-1,
KRTAP2-4, KRTCAP3, KTI12, KXD1, KYAT1, LAG3, LAGE3, LAMTOR2, LAMTOR4, LAMTOR5, LARP4, LARP6, LARP7, LARS2, LAS1L, LASP1, LETMD1, LHFPL2, LIMA1, LIME1, LIMK2, LIN37, LIN7C, LINC00161, LINC00174,
LINC00460, LINC00515, LINC00852, LINC01000, LINC02210, LINC03124, LMNA, LNP1, LNX2, LOC100129387, LOC100129518, LOC100130197, LOC100130522, LOC100130581, LOC100130872, LOC100131193, LOC100132273, LOC100132891, LOC100132987, LOC100133311, LOC100133315, LOC100144603, LOC100192204, LOC100216001, LOC100271836,
LOC100287765, LOC100288123, LOC100288637, LOC100288911, LOC100289495, LOC100293516, LOC100302401, LOC100302640, LOC100335030, LOC100499177, LOC100505648, LOC100505681, LOC100505716, LOC100505894, LOC100506046, LOC100506124, LOC100506469, LOC100506548, LOC100506713, LOC100506844, LOC100506866, LOC100506963, LOC100506994, LOC100507066, LOC100507246,
LOC100507346, LOC100507392, LOC100630918, LOC100653515, LOC100859930, LOC143666, LOC147804, LOC150381, LOC152217, LOC155060, LOC158376, LOC219347, LOC253039, LOC254100, LOC283624, LOC283663, LOC284009, LOC284801, LOC286367, LOC286437, LOC344595, LOC400236, LOC401074, LOC401320, LOC401431,
LOC401588, LOC439990, LOC646214, LOC647979, LOC727896, LOC728066, LOC728730, LOC728758, LOC728819, LOC728978, LOC729506, LOC729513, LOC729678, LOC730101, LOC730102, LOC93622, LPAR2, LPIN2, LPXN, LRP5L, LRRC14, LRRC4, LRRC70, LRRIQ3, LRRK1,
LSM14A, LSM14B, LSM5, LSM7, LSS, LTB4R, LTB4R2, LYPLA1, LYPLA2, LYRM4, LYSET, LYVE1, MAGEB10, MALSU1, MAMDC4, MAML1, MAML2, MAN2B1, MANF, MAP1LC3B, MAP3K11, MAP4, MAP4K3, MAP7, MAP9,
MAPK9, MAPKAPK5-AS1, MAPRE1, MARCKS, MARS1, MATN1, MAVS, MBTD1, MCEE, MCMBP, MDC1, MDH1, MDH2, MDM2, MDM4, MDP1, MEA1, MEAF6, MED20, MED24, MEPCE, METTL5, METTL6, MFAP1, MFAP2,
MFAP3, MFAP4, MFN2, MGAT2, MGAT5, MGC12916, MGC15885, MGRN1, MIEN1, MIER1, MIER3, MIF-AS1, MINDY1, MIR100HG, MIR101-2, MIR103A1, MIR103A2, MIR103B1, MIR103B2, MIR1208, MIR1224, MIR1227, MIR1229, MIR1234, MIR1237,
MIR1238, MIR1248, MIR1249, MIR1262, MIR1276, MIR1287, MIR1296, MIR130B, MIR1322, MIR1343, MIR135A1, MIR137, MIR138-1, MIR140, MIR144, MIR146B, MIR152, MIR181A1, MIR181B1, MIR185, MIR186, MIR1914, MIR195, MIR196B, MIR1972-1,
MIR1972-2, MIR200C, MIR21, MIR2110, MIR2116, MIR22, MIR2467, MIR2682, MIR26A2, MIR26B, MIR301A, MIR301B, MIR302A, MIR302B, MIR302C, MIR302D, MIR3064, MIR3074, MIR30E, MIR3115, MIR3117, MIR3120, MIR3121, MIR3122, MIR3124,
MIR3125, MIR3126, MIR3128, MIR3129, MIR3136, MIR3138, MIR3140, MIR3146, MIR3151, MIR3152, MIR3153, MIR3157, MIR3162, MIR3165, MIR3167, MIR3170, MIR3173, MIR3175, MIR3176, MIR3177, MIR3178, MIR3184, MIR3187, MIR3192, MIR3193,
MIR3197, MIR31HG, MIR3202-1, MIR3202-2, MIR320A, MIR320D1, MIR320E, MIR328, MIR330, MIR331, MIR339, MIR3685, MIR374B, MIR374C, MIR3916, MIR3928, MIR3941, MIR421, MIR424, MIR4253, MIR4256, MIR4262, MIR4263, MIR4271, MIR4273,
MIR4284, MIR4289, MIR4292, MIR4296, MIR4297, MIR4304, MIR4305, MIR4315-1, MIR4315-2, MIR4316, MIR4321, MIR4440, MIR4449, MIR4453, MIR4453HG, MIR4458, MIR4467, MIR4482, MIR4489, MIR4492, MIR4505, MIR4511, MIR451A, MIR451B, MIR452,
MIR4530, MIR4531, MIR4636, MIR4639, MIR4647, MIR4649, MIR4653, MIR4657, MIR4658, MIR4667, MIR4677, MIR4690, MIR4691, MIR4695, MIR4698, MIR4701, MIR4706, MIR4721, MIR4728, MIR4730, MIR4732, MIR4743, MIR4745, MIR4751, MIR4755,
MIR4769, MIR4773-1, MIR4773-2, MIR4800, MIR497, MIR503, MIR503HG, MIR505, MIR548N, MIR553, MIR554, MIR567, MIR568, MIR570, MIR589, MIR613, MIR617, MIR623, MIR628, MIR637, MIR641, MIR643, MIR647, MIR658, MIR663A,
MIR663B, MIR671, MIR761, MIR937, MIR941-1, MIR941-2, MIR941-3, MIR941-4, MIRLET7B, MIRLET7C, MIRLET7D, MIRLET7E, MIRLET7G, MIRLET7I, MITD1, MKI67, MLLT10P1, MLX, MMP14, MMS19, MOAP1, MOB4, MON1B, MORN1, MPHOSPH10,
MPHOSPH9, MPI, MPRIP, MPST, MRC2, MRI1, MRNIP, MROH6, MRPL11, MRPL20, MRPL27, MRPL28, MRPL41, MRPL50, MRPL52, MRPL9, MRPS16, MRPS17, MRPS23, MRPS24, MRS2P2, MSL2, MSL3B, MSMO1, MSRB2,
MSRB3, MST1P2, MT1E, MTA2, MTCL2, MTERF1, MTERF2, MTG2, MUM1, MYO15A, MZT2B, NAA60, NACA, NACC1, NAGLU, NAIF1, NANP, NAP1L3, NBPF10, NBPF15, NCBP2, NDOR1, NDUFA6, NDUFA7, NDUFAF5,
NDUFAF8, NDUFS1, NDUFV3, NEK1, NEK2, NEK3, NEK4, NEK5, NEK6, NEK7, NEK8, NEK9, NELFB, NEMF, NET1, NEU1, NEU3, NEU4, NEURL2, NEXN, NFATC2IP, NFU1, NGB, NHLH1, NIPAL2,
NIPAL3, NKAPL, NKX3-1, NLGN2, NLK, NLRC3, NLRC4, NLRC5, NLRP1, NLRX1, NMB, NME4, NMRAL1, NNAT, NOLC1, NOP10, NPHP3-ACAD11, NPLOC4, NPPA-AS1, NR1D1, NR1D2, NR1H2, NR1H3, NR2C1, NR2C2,
NR2C2AP, NR2E3, NSMF, NSUN2, NSUN5, NT5C, NT5C1B, NT5C1B-RDH14, NTPCR, NUAK1, NUBP1, NUBP2, NUBPL, NUCB1, NUDCD1, NUDCD2, NUDCD3, NUDT18, NUFIP1, NUP62, NUPR1, NUTF2, NXF1, NXT1, OAZ1,
OAZ3, OBSL1, OCIAD1, OCIAD2, ODAD3, ODZ3, OFD1, OLFML3, OMG, OPA1, OR2S2, OSGEP, OXLD1, P4HA3, PARD6A, PARK7, PARP1, PARP10, PARP2, PARP3, PARP4, PARP6, PARP9, PARVB, PASK,
PAWR, PAX4, PAXX, PBLD, PCDHGA8, PCDHGA9, PCDHGB8P, PCED1A, PCYOX1, PDCD2L, PER1, PEX1, PEX26, PFDN5, PHC2, PHF19, PHF23, PHF5A, PHPT1, PHRF1, PI4KA, PIAS3, PIBF1, PIGG, PIMREG,
PIP5KL1, PISD, PITHD1, PLEKHA2, PLEKHA3, PLEKHA8, PLEKHB2, PLEKHG4, PLEKHJ1, PLEKHN1, PLGRKT, PLP2, PLPP3, PLPP5, PMS2CL, POLD4, POLR1H, POLR2G, POLR2H, POLR2I, POLR2J3, POLR2K, POLR3H, POMGNT1, POMZP3,
POP1, POP4, POP5, POP7, POT1, POU5F2, PPA2, PPAN, PPAT, PPCS, PPIA, PPIB, PPIC, PPID, PPIE, PPIF, PPIL6, PPM1G, PPOX, PPP1CA, PPP1R3D, PPP2R3B, PPP3CA-DT, PPP4R1L, PPP6C,
PPT1, PPWD1, PRAF2, PRDX2, PRDX5, PRH1-PRR4, PRKAB2, PRKCSH, PRMT2, PRMT3, PRMT5, PRMT7, PRR20B, PRR20C, PRR22, PRR34, PRR4, PRRC2B, PRRC2C, PRUNE1, PSENEN, PSKH1, PSMB5, PSMD5, PSPC1,
PTOV1, PTPN6, PTPRA, PTPRCAP, PTPRJ, PTPRK, PTTG1, PURA, PUS3, PVRIG, PWWP2A, PYGO2, PYM1, PYROXD2, QARS, QRICH2, RAB13, RAB21, RAB22A, RAB32, RAB3A, RAB3GAP2, RAB7A, RABAC1, RABEP2,
RABEPK, RABGGTA, RABGGTB, RACK1, RAD51, RAD54L2, RAI14, RALBP1, RALGPS2, RAPGEF1, RARS2, RBAK-RBAKDN, RBM4, RBM48, RBM7, RCN3, REC8, RECQL4, REEP4, RER1, RESF1, REXO1, RGS2, RHBDD2, RHOA,
RHOB, RILPL1, RING1, RIOX1, RITA1, RLIM, RNASEK, RNASEK-C17orf49, RNF113A, RNF113B, RNF185, RNF5P1, ROCK1P1, RPA4, RPL10, RPL11, RPL12, RPL13, RPL14, RPL15, RPL17, RPL18, RPL19, RPL21, RPL22,
RPL23, RPL23AP32, RPL23AP64, RPL24, RPL26, RPL27, RPL28, RPL29, RPL30, RPL31, RPL32, RPL34, RPL35, RPL36, RPL36A, RPL36A-HNRNPH2, RPL36AL, RPL37, RPL38, RPL39, RPL41, RPLP0, RPLP1, RPLP2, RPP25L,
RPPH1, RPS15, RPS21, RPS27, RPS27A, RPS28, RPS5, RRP7A, RRP7BP, RRP8, RSRC2, RTEL1-TNFRSF6B, RTL10, RTL8B, RUSC1, RUSC1-AS1, RUSC2, S100A1, S100A14, S100A6, S100PBP, SAMD1, SANBR, SAR1B, SARM1,
SARNP, SARS2, SART1, SART3, SAT2, SAXO6, SBDS, SBF2, SC5D, SCAI, SCAMP1, SCAMP3, SCARNA1, SCARNA12, SCARNA13, SCARNA15, SCARNA20, SCARNA3, SCARNA5, SCML1, SCN1B, SCPEP1, SCRIB, SCYL2, SDCBP2,
SDF2L1, SDHAF2, SDHAF4, SEC61B, SEC61G, SELENON, SELENOO, SELPLG, SEPHS2, SERBP1, SF3A2, SF3B6, SFT2D1, SFXN1, SFXN2, SFXN4, SFXN5, SGPL1, SGPP1, SGTA, SH2D5, SH3PXD2A, SH3YL1, SHISAL1, SHLD2,
SHPK, SHPRH, SIDT2, SIGMAR1, SIPA1L1, SIPA1L3, SIRAL1, SIRAL2, SIVA1, SKI, SLBP, SLC12A6, SLC13A3, SLC13A4, SLC16A1, SLC16A3, SLC16A4, SLC22A17, SLC25A10, SLC25A11, SLC25A12, SLC25A13, SLC25A14, SLC25A15, SLC25A16,
SLC25A17, SLC25A24, SLC25A28, SLC25A30, SLC25A32, SLC25A34, SLC25A37, SLC25A38, SLC25A40, SLC25A42, SLC25A43, SLC25A44, SLC25A46, SLC25A5-AS1, SLC27A5, SLC39A9, SLC3A2, SLC4A7, SLC50A1, SLC7A6OS, SLC9A3-OT1, SLEAR, SLED1, SLMAP, SLTM,
SLU7, SLX4, SMG8, SMIM5, SMIM7, SMPD1, SMPD2, SMPD4, SMUG1, SNAP29, SNAPC2, SNHG8, SNORA10, SNORA11, SNORA16A, SNORA16B, SNORA17A, SNORA17B, SNORA20, SNORA21, SNORA22, SNORA23, SNORA24, SNORA25, SNORA26,
SNORA27, SNORA28, SNORA29, SNORA2A, SNORA2B, SNORA2C, SNORA30, SNORA31, SNORA32, SNORA33, SNORA37, SNORA38, SNORA3B, SNORA4, SNORA40, SNORA41, SNORA44, SNORA46, SNORA47, SNORA48, SNORA49, SNORA50A, SNORA50C, SNORA51, SNORA52,
SNORA53, SNORA54, SNORA55, SNORA56, SNORA57, SNORA58, SNORA59A, SNORA59B, SNORA5A, SNORA5B, SNORA5C, SNORA60, SNORA61, SNORA62, SNORA63, SNORA64, SNORA65, SNORA66, SNORA67, SNORA68, SNORA69, SNORA70, SNORA71E, SNORA72, SNORA74B,
SNORA75, SNORA77, SNORA78, SNORA79, SNORA7A, SNORA7B, SNORA80A, SNORA80E, SNORA81, SNORA84, SNORA9, SNORD100, SNORD102, SNORD109B, SNORD114-1, SNORD114-10, SNORD114-11, SNORD114-12, SNORD114-13, SNORD114-14, SNORD114-15, SNORD114-16, SNORD114-17, SNORD114-18, SNORD114-19,
SNORD114-2, SNORD114-20, SNORD114-21, SNORD114-22, SNORD114-23, SNORD114-24, SNORD114-25, SNORD114-26, SNORD114-27, SNORD114-28, SNORD114-29, SNORD114-30, SNORD114-31, SNORD117, SNORD123, SNORD127, SNORD138, SNORD15B, SNORD16, SNORD17, SNORD18B, SNORD18C, SNORD1A, SNORD1B, SNORD1C,
SNORD20, SNORD21, SNORD22, SNORD26, SNORD27, SNORD28, SNORD29, SNORD30, SNORD31, SNORD32A, SNORD33, SNORD34, SNORD35A, SNORD35B, SNORD36A, SNORD36C, SNORD38A, SNORD38B, SNORD44, SNORD47, SNORD51, SNORD52, SNORD53, SNORD54, SNORD57,
SNORD58A, SNORD58C, SNORD65, SNORD66, SNORD73A, SNORD75, SNORD76, SNORD77, SNORD78, SNORD79, SNORD80, SNORD81, SNORD83A, SNORD83B, SNORD87, SNORD88A, SNORD88B, SNORD88C, SNORD91B, SNORD93, SNORD95, SNORD96A, SNORD97, SNORD99, SNRNP200,
SNRNP35, SNX15, SNX16, SOAT2, SOCS3, SOD2, SP140L, SPACDR, SPAG7, SPATA17, SPATA20, SPATA21, SPATA24, SPATA25, SPATA2L, SPATS2L, SPEF1, SPHAR, SPHK1, SPHK2, SPIN3, SPMIP5, SPNS1, SPON2, SPPL2B,
SPRYD4, SPTAN1, SPTBN1, SPTBN5, SRD5A1, SREBF2, SRGAP1, SRGN, SRP9, SRRM5, SRXN1, SSR2, SSR4, SSX2IP, ST20-AS1, ST20-MTHFS, ST7-AS1, ST7-AS2, STEAP2, STOML1, STT3A, SUCLG1, SUFU, SUMO1P3, SUN1,
SUOX, SUPT16H, SUPT20H, SUPT4H1, SYF2, SYPL1, TAF5L, TAF7, TAGLN, TANC2, TAS2R19, TAS2R4, TAS2R5, TAX1BP3, TBC1D22A, TBC1D3, TBC1D3F, TBCB, TBX6, TBXA2R, TCEAL4, TCEAL9, TCTA, TCTN2, TEP1,
TEPSIN, TERC, TET3, TFAM, TFPI, TFPT, THAP11, THAP5, THAP7, THAP9, THBS3, THOC6, THOP1, THSD4, TIAM2, TICAM2, TIGD2, TIMCC, TIMMDC1, TIPARP, TK2, TKT, TM2D1, TM2D2, TM2D3,
TM9SF1, TMA7, TMCO1, TMED10P1, TMED4, TMED6, TMEM120A, TMEM141, TMEM14A, TMEM161B, TMEM167A, TMEM177, TMEM179B, TMEM185B, TMEM203, TMEM248, TMEM70, TMSB10, TMSB4X, TNFAIP2, TNIP1, TNIP2, TOB2P1, TOMM40, TONSL,
TOR1B, TOR4A, TP53I13, TPD52L2, TPST2, TRAF7, TRAPPC2, TRAPPC2L, TREX1, TRIAP1, TRIM44, TRIM5, TRIP13, TRMT1, TRMT10C, TRMT112, TRMT61A, TRNAU1AP, TROAP, TRUB2, TSFM, TSLIG1, TSN, TSPAN3, TSPYL4,
TSSK4, TST, TSTD1, TTC21A, TTC23L, TTC31, TTC33, TTC9C, TUBA1A, TUBB2A, TUBB4B, TUBGCP2, TUBGCP3, TUBGCP4, TUBGCP5, TUBGCP6, TULP3, TULP4, TUT1, TWF1, TYRO3P, TYW3, U2AF1L4, UBA1, UBA6-DT,
UBB, UBE2C, UBE2S, UBE2V1, UBFD1, UBL4A, UBN1, UBXN1, UCN2, UFC1, UGCG, UGDH, UGP2, UNC45A, UNC50, UNC79, UPF3A, UQCC3, UQCR10, URB2, USB1, USE1, USP20, USP21, USP34,
UTP14C, UTP25, UTP3, VAMP2, VEGFD, VEZF1, VPS11, VPS18, VRK2, VRK3, VSIR, VTA1, WBP1, WBP2, WDR13, WDR37, WDR53, WDR5B, WDR83, WDR83OS, WDR97, WDSUB1, WNK1, WRNIP1, XBP1,
XPA, XPC, XRCC1, YARS1, YBEY, YDJC, YIPF1, YIPF2, YIPF3, YIPF4, YIPF5, YIPF6, YJEFN3, YPEL3, ZBED8L, ZBTB3, ZDHHC1, ZDHHC16, ZDHHC2, ZFHX3, ZFP36, ZFP36L1, ZFP36L2, ZFP91, ZFP91-CNTF,
ZGLP1, ZGPAT, ZMIZ1, ZMIZ2, ZMYND8, ZNF117, ZNF133, ZNF137P, ZNF189, ZNF205-AS1, ZNF211, ZNF26, ZNF271P, ZNF302, ZNF320, ZNF383, ZNF404, ZNF439, ZNF511, ZNF551, ZNF562, ZNF581, ZNF583, ZNF586, ZNF593,
ZNF594, ZNF597, ZNF598, ZNF609, ZNF610, ZNF614, ZNF626, ZNF627, ZNF674, ZNF680, ZNF689, ZNF696, ZNF708, ZNF761, ZNF768, ZNF771, ZNF777, ZNF780A, ZNRD2, ZRANB1, ZSCAN16, ZSCAN2, ZSCAN30, ZW10, ZWINT
